Organism: Homo sapiens
Source: Harmonizome dataset GO Biological Process Annotations 2025
Set type: biological process
Association: gene-biological process associations from curated gene annotations
Measurement: association by literature curation

Genes (30):
- ACTG1 (actin gamma 1)
- CDH5 (cadherin 5)
- CLDN1 (claudin 1)
- CLDN12 (claudin 12)
- CLDN3 (claudin 3)
- CLDN5 (claudin 5)
- DMD (dystrophin)
- ESAM (endothelial cell adhesion molecule)
- F11R (F11 receptor)
- GJA1 (gap junction protein alpha 1)
- GJB6 (gap junction protein beta 6)
- IL6 (interleukin 6)
- ITGB1 (integrin subunit beta 1)
- JAM2 (junctional adhesion molecule 2)
- JAM3 (junctional adhesion molecule 3)
- LAMA2 (laminin subunit alpha 2)
- LAMC1 (laminin subunit gamma 1)
- LSR (lipolysis stimulated lipoprotein receptor)
- MFSD2A (MFSD2 lysolipid transporter A, lysophospholipid)
- OCLN (occludin)
- PECAM1 (platelet and endothelial cell adhesion molecule 1)
- POTEF (POTE ankyrin domain family member F)
- PRG2 (proteoglycan 2, pro eosinophil major basic protein)
- SLC12A2 (solute carrier family 12 member 2)
- SLC1A1 (solute carrier family 1 member 1)
- TJP1 (tight junction protein 1)
- TJP2 (tight junction protein 2)
- TJP3 (tight junction protein 3)
- VCL (vinculin)
- WNK3 (WNK lysine deficient protein kinase 3)

Gene list: maintenance of blood-brain barrier
Preserving the permeability barrier between the blood and the brain in a stable functional or structural state. The cells in the brain are packed tightly together preventing the passage of most molecules from the blood into the brain. Only lipid soluble molecules or those that are actively transported can pass through the blood-brain barrier. (Gene Ontology, GO_0035633)
Link: http://amigo.geneontology.org/amigo/term/GO:0035633
